# positive regulation of transcription by RNA polymerase II

Organism: Sus scrofa
Source: Gene Ontology annotations
Aspect: biological process
Evidence codes: IBA biological aspect of ancestor; IDA direct assay; IEA electronic annotation; IMP mutant phenotype; ISS sequence or structural similarity

Any process that activates or increases the frequency, rate or extent of transcription from an RNA polymerase II promoter.

Genes annotated directly (13):
- MYOG (myogenin): involved in, IBA; IEA; ISS
- PPARGC1A (PPARG coactivator 1 alpha): involved in, ISS; IBA; IEA
- JUN (Jun proto-oncogene, AP-1 transcription factor subunit): involved in, IBA; IEA; ISS
- MEF2C (myocyte enhancer factor 2C): involved in, IEA; ISS; IBA
- SOX4 (SRY-box transcription factor 4): involved in, ISS; IBA; IEA
- SOX9 (SRY-box transcription factor 9): involved in, IMP PMID:20530484; IEA
- PPARG (peroxisome proliferator activated receptor gamma): involved in, IDA PMID:16239304; IEA
- MYOD1 (myogenic differentiation 1): involved in, IEA; ISS; ISS PMID:12486129
- TP53 (tumor protein p53): involved in, ISS; IBA
- PLA2G1B (phospholipase A2 group IB): involved in, IDA PMID:15528384
- AKIRIN2 (akirin 2): involved in, ISS; IBA
- AR (androgen receptor): involved in, ISS; IBA
- MEF2A (myocyte enhancer factor 2A): involved in, IEA; ISS; IBA

Genes annotated directly: involved in, IEA; ISS (13):
DMRT1, FGF1, STAT5A, NR3C1, POU1F1, EGR2, ADCYAP1, VEGFA, MYC, TNFRSF1A, GAL, ARHGEF2, OGT

Genes annotated directly: involved in, IEA (562):
A0A286ZU77, A0A287AVL6, A0A287B3D1, A0A5G2QGE6, A0A8W4FM57, ACVR2A, ADIRF, AHR, AKAP8L, AKNA, ALX4, APBB2, APEX1, APP, ARF4, ARID3A, ARNT, ARRB1, ARX, ASCL1, ASCL5, ATF2, ATF3, ATF4, ATF5,
ATF6, ATF6B, ATF7, ATM, ATMIN, ATRX, BACH1, BARHL1, BARHL2, BARX2, BATF, BCAS3, BMAL2, BMP6, BMPR1B, BMPR2, BPTF, BRCA1, BRD3, BRD4, BRD8, CAMTA1, CAMTA2, CARF, CCL3L1,
CCN1, CD40, CD81, CDC73, CDH13, CDK12, CDK13, CDK7, CDK8, CDX1, CDX2, CDX4, CEBPA, CEBPD, CEBPE, CEBPG, CEBPZ, CFP, CHD6, CHP2, CIITA, CITED1, COPS5, CREB1, CREB3,
CREB3L2, CREBRF, CREBZF, CRX, CSF3, CSRNP1, CSRNP2, CSRNP3, CTCFL, CTR9, DAB2, DAB2IP, DDRGK1, DDX3X, DLL1, DLX1, DLX2, DLX3, DLX5, DMRT2, DVL1, DVL2, DVL3, E2F1, E2F2,
E2F3, E2F4, E2F5, E2F7, E2F8, E4F1, EAF2, EBF1, EBF2, EBF4, ECD, EDN1, EGLN1, EGR1, EHF, EIF4A1, ELF1, ELF3, ELF4, ELL3, ENG, EPAS1, ERG, ESR1, ESRRA,
ESRRG, ETS1, ETS2, ETV1, ETV2, ETV4, ETV5, ETV6, F1SCQ0, F2RL1, FEZF1, FEZF2, FHOD1, FOSB, FOSL2, FOXA1, FOXA2, FOXA3, FOXC1, FOXC2, FOXD1, FOXD2, FOXD3, FOXF1, FOXF2,
FOXI1, FOXJ1, FOXJ2, FOXJ3, FOXK2, FOXM1, FOXN1, FOXO1, FOXO3, FOXO4, FOXP3, FOXR1, FSTL3, FZD1, GABPA, GALR1, GALR2, GALR3, GBX2, GCM1, GCM2, GDF2, GDNF, GLI2, GLI3,
GLIS1, GLIS2, GLMP, GMNC, GPER1, GPS2, GREM1, GRHL1, GRHL2, GRHL3, GSK3A, GSX1, GTF2A1, GTF2F1, GTF2I, GZF1, H2AZ1, HAND1, HAND2, HAX1, HCFC1, HCLS1, HDAC2, HDAC3, HDAC4,
HDAC5, HES1, HES6, HEY2, HEYL, HHEX, HIF1A, HINFP, HIVEP1, HJV, HLTF, HMGA2, HOXA1, HOXA10, HOXA13, HOXA5, HOXA7, HOXA9, HOXB1, HOXB2, HOXB3, HOXB5, HOXB7, HOXC10, HOXC11,
HOXC13, HOXD10, HOXD13, HOXD3, HSF1, HSF2, HYAL2, IER2, IER5, IFNB1, IGBP1, IKZF3, IL10, IL13, IL18, IL26, IL4, IL5, INO80, IRF2BPL, IRF3, IRF4, IRF5, IRF6, IRF8,
IRF9, IRX3, JAG1, JAK2, JMJD6, KAT5, KDM1A, KDM4C, KLF14, KLF15, KLF5, KLF6, KMT2A, LEF1, LEO1, LHX3, LHX4, LMX1A, LOC100517731, LOC102166602, LOC106504195, LOC110261309, LRP5, LRP6, MAF,
MAFA, MAFB, MAFF, MAFG, MAML1, MAML2, MAML3, MAPK15, MAPK3, MAVS, MC1R, ME3, MED13L, MEF2D, MEIS1, MEN1, MEOX1, MEOX2, MESP1, MET, METTL23, MITF, MIXL1, MLLT10, MLX,
MLXIP, MLXIPL, MMP12, MSGN1, MSX1, MYCN, MYD88, MYF5, MYF6, MZF1, NANOG, NCK1, NCOA7, NDP, NFE2L2, NFIA, NFIB, NFKBIA, NFKBIZ, NFYA, NFYB, NHLH1, NHLH2, NKRF, NKX2-1,
NKX2-2, NKX2-4, NKX2-5, NKX2-6, NKX2-8, NKX3-1, NKX6-3, NLRC5, NODAL, NOTCH1, NOTCH2, NOTCH3, NOTCH4, NPAS4, NPAT, NR1H3, NR2E1, NR2F2, NR4A2, NR5A1, NR5A2, NR6A1, NRL, NUFIP1, ONECUT2,
ONECUT3, OSR1, OTX1, OTX2, OVOL2, PAGR1, PARP1, PAX1, PAX2, PAX5, PAX6, PAX9, PBX3, PDX1, PELP1, PER1, PFKM, PGR, PHF8, PHOX2A, PHOX2B, PIK3R1, PIK3R2, PINK1, PITX2,
PITX3, PKD1, PKP1, PLAG1, PLAGL1, PLAGL2, PLPP3, PLSCR1, POU2F1, POU2F3, POU3F2, POU4F1, POU4F2, POU4F3, PPP1R12A, PPP3CA, PPP3CB, PRDM12, PRDM16, PRDM2, PRDM5, PRKD2, PRKDC, PROX1, PROX2,
PRRX1, PTF1A, PTPRN, PURB, RAX, RAX2, RBAK, RBM14, RBPJL, REPIN1, RFX3, RFX4, RFX5, RFX6, RFX7, RGCC, RIGI, RIPK1, RNASEL, RNF20, RNF220, RNF40, RPRD1B, RPS6KA3, RPS6KA4,
RPS6KA5, RRP1B, RTRAF, RUNX1, RUNX2, SAFB, SALL1, SATB2, SETX, SFPQ, SFRP2, SIRT2, SIX2, SIX3, SIX4, SIX5, SKAP1, SLC9A1, SMAD2, SMAD4, SMARCB1, SNW1, SOX30, SOX8, SP1,
SP7, SPIB, SPIC, SRCAP, SREBF1, ST18, STAT2, STAT6, STING1, STRA8, SUPT4H1, SUPT5H, TAF12, TAF7, TAF9, TAL1, TBK1, TBL1XR1, TBX19, TBX20, TBX21, TBX5, TCF12, TCF15, TCF21,
TCF3, TCF7L2, TEAD3, TEAD4, TFAP4, TFCP2, TFCP2L1, TFDP1, TFEB, TFEC, TFR2, THAP11, THAP3, TLR3, TLR4, TLR7, TLR9, TLX1, TLX2, TMF1, TNF, TNIP2, TNKS, TOX, TOX3,
TRAF6, TWIST1, TXK, UBE2E1, UBP1, UCN, UHRF1, USF1, USF2, USP16, WAS, WNT2, WNT3A, WNT5A, WNT7A, WT1, WWOX, XBP1, XRCC6, YBX1, ZBED1, ZBED4, ZBTB17, ZBTB18, ZBTB49,
ZBTB7B, ZFAT, ZFP90, ZFP91, ZFPM2, ZFX, ZMIZ1, ZMIZ2, ZNF143, ZNF175, ZNF212, ZNF219, ZNF24, ZNF263, ZNF268, ZNF276, ZNF300, ZNF304, ZNF382, ZNF410, ZNF454, ZNF554, ZNF572, ZNF575, ZNF593,
ZNF609, ZNF628, ZNF639, ZNF646, ZNF683, ZNF691, ZNF692, ZNF711, ZNF750, ZNF76, ZNF784, ZNF852

Genes annotated directly: involved in, IBA (93):
KMT2C, IKBKB, MEIS3, BHLHE23, OLIG3, PPRC1, ZC4H2, PCBP2, PTMS, SMAD3, PKNOX1, MED25, CYTL1, RFXANK, OLIG1, FHL5, THRB, TEF, TFAP2D, NFATC2, ABRA, BHLHA15, PCBP1, CRTC3, NEUROD4,
LMO3, SRY, ASXL3, A0A8D1C1A9, GMEB2, THRAP3, MED13, SOX14, PBX4, LPIN2, THRA, MCRS1, PTOV1, SBNO2, NEUROG2, WWTR1, RXRA, MED19, LPIN3, SMARCA1, CCNK, BCLAF1, NFATC2IP, NR1D2, HNF4G,
CCNC, CRTC2, MYB, NR1D1, DCAF6, OLIG2, TCF20, F1RVD8, PPARD, SS18L1, ATOH8, HOXA4, ATXN7, PBX1, SMARCA5, NFATC4, BCLAF3, LOC106504154, A0A287BRG1, SMARCAD1, SSBP2, PAXBP1, SOX7, ATOH1, HNF4A,
RXRG, SREBF2, LDB2, SOX3, KANSL3, GABPB1, PKNOX2, RELB, MED12, TFAP2E, TAF3, PTMA, SSBP4, EFCC1, BHLHE22, ZFPM1, ANKRD23, BCL9

Genes annotated directly: involved in, IBA; IEA (97):
- PBX2 (PBX homeobox 2)
- VDR (vitamin D receptor)
- USF3 (upstream transcription factor family member 3)
- MYOCD (myocardin)
- PRDM10 (PR/SET domain 10)
- TET1 (tet methylcytosine dioxygenase 1)
- NEUROG1 (neurogenin 1)
- POU2AF1 (POU class 2 homeobox associating factor 1)
- RARA (retinoic acid receptor alpha)
- KAT2B (lysine acetyltransferase 2B)
- JUNB (JunB proto-oncogene, AP-1 transcription factor subunit)
- SOX21 (SRY-box transcription factor 21)
- CRTC1 (CREB regulated transcription coactivator 1)
- AKIRIN1 (akirin 1)
- TP63 (tumor protein p63)
- MEIS2 (Meis homeobox 2)
- CREBBP (CREB binding protein)
- SS18 (SS18 subunit of BAF chromatin remodeling complex)
- NEUROD6 (neuronal differentiation 6)
- TFAP2C (transcription factor AP-2 gamma)
- FOXH1 (forkhead box H1)
- ALX1 (ALX homeobox 1)
- GATA5 (GATA binding protein 5)
- GATA4 (GATA binding protein 4)
- MYBL1 (MYB proto-oncogene like 1)
- SOX17 (SRY-box transcription factor 17)
- CHUK (component of inhibitor of nuclear factor kappa B kinase complex)
- CCNT1 (cyclin T1)
- PPARA (peroxisome proliferator activated receptor alpha)
- GATA6 (GATA binding protein 6)
- MYSM1 (Myb like, SWIRM and MPN domains 1)
- SMARCA4 (SWI/SNF related, matrix associated, actin dependent regulator of chromatin, subfamily a, member 4)
- NEUROD1 (neuronal differentiation 1)
- SOX1 (SRY-box transcription factor 1)
- NR1I2 (nuclear receptor subfamily 1 group I member 2)
- GATA3 (GATA binding protein 3)
- MYBL2 (MYB proto-oncogene like 2)
- NRIP1 (nuclear receptor interacting protein 1)
- NFATC1 (nuclear factor of activated T cells 1)
- NCOA1 (nuclear receptor coactivator 1)
- HOXD4 (homeobox D4)
- CTNNB1 (catenin beta 1)
- BCL9L (BCL9 like)
- ABHD14B (abhydrolase domain containing 14B)
- SSBP3 (single stranded DNA binding protein 3)
- FUBP3 (far upstream element binding protein 3)
- ASCL2 (achaete-scute family bHLH transcription factor 2)
- ATOH7 (atonal bHLH transcription factor 7)
- ZGLP1 (zinc finger GATA like protein 1)
- CASZ1 (castor zinc finger 1)
- CCNT2 (cyclin T2)
- HOXB4 (homeobox B4)
- NPM1 (nucleophosmin 1)
- MTF1 (metal regulatory transcription factor 1)
- SOX11 (SRY-box transcription factor 11)
- RNF4 (ring finger protein 4)
- TET3 (tet methylcytosine dioxygenase 3)
- NFKB1 (nuclear factor kappa B subunit 1)
- CALCOCO1 (calcium binding and coiled-coil domain 1)
- NCOA3 (nuclear receptor coactivator 3)
- JUP (junction plakoglobin)
- HLF (HLF transcription factor, PAR bZIP family member)
- NR1H2 (nuclear receptor subfamily 1 group H member 2)
- NR1H4 (nuclear receptor subfamily 1 group H member 4)
- NFATC3 (nuclear factor of activated T cells 3)
- CHCHD2 (coiled-coil-helix-coiled-coil-helix domain containing 2)
- GATA1 (GATA binding protein 1)
- TP53BP1 (tumor protein p53 binding protein 1)
- RXRB (retinoid X receptor beta)
- NR2E3 (nuclear receptor subfamily 2 group E member 3)
- PPARGC1B (PPARG coactivator 1 beta)
- TFAP2B (transcription factor AP-2 beta)
- LMO2 (LIM domain only 2)
- SOX12 (SRY-box transcription factor 12)
- NFAT5 (nuclear factor of activated T cells 5)
- REL (REL proto-oncogene, NF-kB subunit)
- TP73 (tumor protein p73)
- NCOA2 (nuclear receptor coactivator 2)
- LMO1 (LIM domain only 1)
- SOX18 (SRY-box transcription factor 18)
- YAP1 (Yes1 associated transcriptional regulator)
- MRTFB (myocardin related transcription factor B)
- RELA (RELA proto-oncogene, NF-kB subunit)
- EP300 (E1A binding protein p300)
- NEUROG3 (neurogenin 3)
- LOC102165761 (heterogeneous nuclear ribonucleoprotein U)
- ASXL2 (ASXL transcriptional regulator 2)
- DHX9 (DExH-box helicase 9)
- AIRE (autoimmune regulator)
- LDB1 (LIM domain binding 1)
- KAT2A (lysine acetyltransferase 2A)
- DBP (D-box binding PAR bZIP transcription factor)
- MRTFA (myocardin related transcription factor A)
- HOXC4 (homeobox C4)
- HIPK2 (homeodomain interacting protein kinase 2)
- NEUROD2 (neuronal differentiation 2)
- NR1I3 (nuclear receptor subfamily 1 group I member 3)

Genes annotated directly: involved in, ISS (9):
- STAT5B (signal transducer and activator of transcription 5B)
- MCIDAS (multiciliate differentiation and DNA synthesis associated cell cycle protein)
- POU2F2 (POU class 2 homeobox 2)
- LOC100520680 (platelet factor 4)
- NME2 (NME/NM23 nucleoside diphosphate kinase 2)
- STAT1 (signal transducer and activator of transcription 1)
- STAT3 (signal transducer and activator of transcription 3)
- SOX10 (SRY-box transcription factor 10)
- FOXL2 (forkhead box L2)

Genes annotated directly: involved in, IEA; IBA (4):
- ISL1 (ISL LIM homeobox 1)
- ISL2 (ISL LIM homeobox 2)
- MEF2B (myocyte enhancer factor 2B)
- SRF (serum response factor)

Genes annotated directly: involved in, ISS; IEA (6):
TFE3 MED1 HMGB2 INHBA IRF1 TGFB1

Further genes annotated to more specific terms (32):
RBPJ, TAF11, PIAS1, TAF5, WDR82, TOX4, SUB1, PAXIP1, A0A5G2QB68, ZMYND8, MED14, BTBD18, TAF10, ELL2, PPP1R10, ZNHIT1, MED17, MED30, ELL, TAF4, TAF13, MED18, MED4, PWWP2B, TAF8,
POU5F1, MED16, LARP7, F1S1P4, TAF4B, MED24, TAF2

Identifier: GO:0045944
Synonyms: activation of transcription from RNA polymerase II promoter; positive regulation of transcription from Pol II promoter; positive regulation of transcription from RNA polymerase II promoter; stimulation of transcription from RNA polymerase II promoter; up regulation of transcription from RNA polymerase II promoter; up-regulation of transcription from RNA polymerase II promoter
Parent terms: is a regulation of transcription by RNA polymerase II; is a positive regulation of DNA-templated transcription
Regulates: positively regulates transcription by RNA polymerase II
Child terms with annotated genes: carbon catabolite activation of transcription from RNA polymerase II promoter (4); positive regulation of transcription of Notch receptor target (4); positive regulation of transcription elongation by RNA polymerase II (20); positive regulation of transcription initiation by RNA polymerase II (32); positive regulation of snRNA transcription by RNA polymerase II (2)
